cardiac muscle cell development
Mus musculus, Gene Ontology annotations

The process whose specific outcome is the progression of a cardiac muscle cell over time, from its formation to the mature state.

Identifier: GO:0055013
Synonyms: cardiac muscle fiber development; cardiac muscle fibre development; cardiomyocyte cell development; heart muscle cell development
Parent terms: is a striated muscle cell development; is a cardiac cell development; part of cardiac muscle cell differentiation
Child terms with annotated genes: cardiac myofibril assembly (17); atrial cardiac muscle cell development (3); ventricular cardiac muscle cell development (12); cardiac pacemaker cell development (10); cell growth involved in cardiac muscle cell development (16)
Aspect: biological process
Evidence codes: IBA biological aspect of ancestor; IEA electronic annotation; IMP mutant phenotype; ISO sequence orthology; ISS sequence or structural similarity

Genes annotated directly (32):
- Actn2 (actinin alpha 2): involved in, IMP (has input Kcnn2) PMID:19815520
- Alpk2 (alpha-kinase 2): involved in, ISS; IEA; ISO
- Alpk3 (alpha-kinase 3): acts upstream of or within, IMP PMID:21441111 | involved in, IBA
- Asb2 (ankyrin repeat and SOCS box-containing 2): involved in, IMP PMID:29374072
- Atg7 (autophagy related 7): acts upstream of or within, IMP (occurs in heart; results in development of cardiac muscle cell) PMID:17450150
- Cav3 (caveolin 3): acts upstream of or within, IMP (occurs in heart ventricle; results in development of cardiac muscle cell) PMID:19535499
- Ctcf (CCCTC-binding factor): acts upstream of or within, IMP PMID:28846746
- Cxadr (coxsackie virus and adenovirus receptor): acts upstream of or within, IMP (occurs in cardiac muscle cell; occurs in heart) PMID:16079292
- Dicer1 (dicer 1, ribonuclease type III): acts upstream of or within, IMP (occurs in left atrium; results in development of cardiac muscle cell) PMID:18256189; IMP (occurs in heart left ventricle; results in development of cardiac muscle cell) PMID:18256189
- Hdac2 (histone deacetylase 2): acts upstream of or within, IMP (occurs in ventricle cardiac muscle) PMID:17322895
- Hnrnpu (heterogeneous nuclear ribonucleoprotein U): acts upstream of or within, IMP PMID:26039991
- Large1 (LARGE xylosyl- and glucuronyltransferase 1): acts upstream of or within, IMP PMID:16111892
- Lrrc10 (leucine rich repeat containing 10): acts upstream of or within, IMP PMID:23236519 | involved in, IBA
- Met (met proto-oncogene, receptor tyrosine kinase): acts upstream of or within, IMP PMID:23994610
- Mir208a (microRNA 208a): acts upstream of or within, IMP PMID:17379774
- Mtor (mechanistic target of rapamycin kinase): acts upstream of or within, IMP PMID:25139234
- Myh11 (myosin, heavy polypeptide 11, smooth muscle): involved in, ISS; ISO
- Myh6 (myosin, heavy polypeptide 6, cardiac muscle, alpha): acts upstream of or within, IMP (occurs in cardiac muscle cell; occurs in cardiac muscle tissue) PMID:10066683; IMP (occurs in cardiac muscle tissue) PMID:15001446; IMP (occurs in cardiac muscle cell; occurs in cardiac muscle tissue) PMID:8878443; IMP (occurs in cardiac muscle tissue) PMID:9884344
- Myo18b (myosin XVIIIb): acts upstream of or within, IMP (occurs in heart) PMID:18761673
- Naglu (alpha-N-acetylglucosaminidase (Sanfilippo disease IIIB)): acts upstream of or within, IMP PMID:26147524
- Nkx2-5 (NK2 homeobox 5): involved in, IMP PMID:19166829; IMP PMID:21640717
- Plec (plectin): involved in, IMP PMID:9389647
- Prickle1 (prickle planar cell polarity protein 1): involved in, IMP PMID:25190059; IMP PMID:26883626
- Sgcb (sarcoglycan, beta (dystrophin-associated glycoprotein)): acts upstream of or within, IMP PMID:10678176
- Sgcd (sarcoglycan, delta (dystrophin-associated glycoprotein)): acts upstream of or within, IMP PMID:23695275
- Slc8a1 (solute carrier family 8 (sodium/calcium exchanger), member 1): acts upstream of or within, IMP (occurs in heart; results in development of cardiac muscle cell) PMID:21302256 | involved in, IMP PMID:10967099
- Speg (SPEG complex locus): acts upstream of or within, IMP PMID:19118250
- Tcap (titin-cap): involved in, IEA; ISO
- Ttn (titin): involved in, ISO
- Vegfa (vascular endothelial growth factor A): acts upstream of or within, IMP PMID:10229225
- Xirp1 (xin actin-binding repeat containing 1): acts upstream of or within, IMP (occurs in cardiac muscle tissue; results in development of cardiac muscle cell) PMID:17766470
- Zmpste24 (zinc metallopeptidase, STE24): acts upstream of or within, IMP PMID:11923874

Further genes annotated to more specific terms (48):
Prox1, Myh10, Agtr2, Nkx2-6, Gsk3b, Sorbs2, Nppa, Map2k4, Isl1, Atg5, Pdlim5, Actc1, Gata4, Ccnb1, Myl2, Fhod3, Lmna, Akap13, Bmpr1a, Popdc1, Csrp3, Fhl2, Camk2d, Meis1, Tbx3,
Tbx5, Nrap, Prkg1, Adra1a, Popdc2, Nebl, Pdgfra, Hey2, Ang2, Pitx2, Cdk1, Pdgfrb, Agt, Myocd, Shox2, Bmp10, Adprhl1, Adra1b, Mylk3, Cavin4, Maml1, Srf, Tbx18
